Organism: Macaca mulatta
Source: Gene Ontology annotations
Aspect: molecular function
Evidence codes: IBA biological aspect of ancestor; IEA electronic annotation

Genes annotated directly (6):
- FLT1 (fms related receptor tyrosine kinase 1): enables, IEA; IBA
- FLT4 (fms related receptor tyrosine kinase 4): enables, IBA; IEA
- KDR (kinase insert domain receptor): enables, IBA; IEA
- NRP1 (neuropilin 1): enables, IEA; IBA
- NRP2 (neuropilin 2): enables, IEA
- PDGFRA: enables, IEA

GO term: vascular endothelial growth factor receptor activity
Combining with a vascular endothelial growth factor (VEGF) receptor ligand and transmitting the signal across the plasma membrane to initiate a change in cell activity.
Identifier: GO:0005021
Synonyms: vascular endothelial growth factor E-activated receptor activity; vascular endothelial growth factor-activated receptor activity; VEGF receptor activity; VEGF-activated receptor activity; VEGFR activity
Parent terms: is a transmembrane receptor protein tyrosine kinase activity
